# Atherosclerosis

Organism: Homo sapiens
Source: Harmonizome dataset DisGeNET Gene-Disease Associations
Set type: disease
Association: gene-disease associations curated from genetic association studies
Measurement: genetic association by data aggregation from genome-wide association and other genetic association studies

A thickening and loss of elasticity of the walls of ARTERIES that occurs with formation of ATHEROSCLEROTIC PLAQUES within the ARTERIAL INTIMA. (Experimental Factor Ontology, EFO_0003914)

Genes (1876):
FLT4, NDUFA2, PLXNA2, GGTLC1, LCAT, DDAH1, CYSLTR1, EZH2, DDAH2, CA1, COPE, DNAH8, MAGEE2, CXCL9, CAT, SLC16A3, PRDX4, BATF3, SMN1, POU2F3, SMAD3, SLC33A1, RYR3, TAF3, PTPN1,
ABCC1, SLC52A2, MERTK, LMNB1, PCYT1A, CYP2E1, PLG, PON3, MMP12, PRG4, TIPE2, NAMPT, FOXP1, NPR3, H4C16, FN1, NME1-NME2, BRCA1, VAV2, FGF12, ECSCR, PALD1, KLK3, CCDC80, LRP1,
SHC1, ACSL1, TDO2, LILRB4, ARHGAP18, SELP, BCHE, MRC1, CRK, FBXO3, CCN2, SEMA4D, SAMSN1, PIK3CG, KLF5, C1QTNF5, JAM3, EPHX2, ITGB4, PSME3, APOE, ALOX5AP, SLC8A1, PARP1, APOC2,
ABCA12, CD44, PROX1, IL33, GATA2, AZU1, HOXB9, SOX18, CTSS, FABP5, CD86, PRDX2, GUCY1A1, FYN, CCN1, CCR2, MICOS10-NBL1, AIM2, SLC12A3, PIK3R5, CREB1, CIP2A, ARL6IP1, HRH1, NPPC,
HYLS1, CCL7, STK11, MAP2K1, LAG3, IL20, GFM1, PARP3, NOX5, ERN1, ABCG5, PIK3CA, RNASE3, ATP2B1, APOA5, IL23R, NRG4, TYMP, CHRNA5, ACAN, EDN1, DLL4, SLC2A1, MMP13, NPEPPS,
JUP, SLC6A4, RGS1, NEDD4, CIDEC, P2RY13, CACNA1C, SCAP, LIPA, IL34, FOS, NIF3L1, YWHAZ, SYK, DLD, FGA, P2RX7, S100A12, PLA2G4A, MMD, PAH, CDK5, NBAS, METRN, GSR,
ARHGAP24, CD99, BGLAP, IL10, SLIT2, PCOLCE, ABCG2, DDR2, NOS3, NPC1, CYP4F2, GRN, CHRM3, APOA4, PLAAT1, IFNG, ELK1, SAMD8, ACAT1, SDC4, AUNIP, SLC39A8, FLNA, TIMP1, GRAP2,
TNFSF4, ACE, PPARG, MBTPS1, PINX1, PSAT1, P2RX6, TIMP2, ABI2, ATOH1, CHIT1, IL5, SMN2, ROCK2, TIE1, MEF2A, GAL3ST1, ARG1, TRIM21, CDH1, SST, CYP7A1, SIRT2, PTGIR, TCF21,
MED1, SPARC, STIM1, BIK, CREG1, CHRNA4, ADTRP, WNK1, TET2, HIF1A, APOC3, NME2, MTRR, IGF2R, PTGER3, RBMS3, MIA3, ZNRD2, FZD5, ARMH1, PODXL, CA2, MRTFA, VARS1, FBN1,
SLAMF7, PIK3CB, CYLD, ENPP1, HEXIM1, MAP2K7, PINK1, FETUB, LOC102724560, SGMS2, SMOX, GOSR2, CALR, LEPR, PDE4A, RFX1, CLDN7, CREB3, CORT, EBF1, SERPINF1, PDGFD, THBS4, FASLG, JPH3,
CASR, BSCL2, BPIFB4, RAC1, SLC2A9, COL3A1, CCL23, PVR, PDCD4, CLCN2, AHR, SYT1, ARHGEF26, SPP1, HCRT, DPP4, MMP3, PGPEP1, AURKA, NANOS2, COMP, SORT1, PRTN3, EFNB1, STAT3,
CCL17, ACLY, H4C9, UTS2B, CYP26B1, NRF1, H6PD, COMT, VNN1, ELN, TNFSF12, PTGDS, RCAN1, TNFRSF1A, KLRK1, PSMC5, FABP4, CLEC7A, SOCS3, IL1RN, ARHGEF28, PIEZO1, BHLHE22, TAC1, MAPK1,
TRIM13, NECTIN1, DCLK3, CTSB, DAB2IP, NSUN5, TRIM28, TREM1, TICAM2, ADGRA2, EGR1, SORL1, MST1R, ZNF263, SOCS1, PNO1, AHSG, CD248, KPNA3, PDE5A, SAA2, TRPC6, MT-CO1, CTSK, ABHD2,
ADAM33, F11, TXNRD1, ABO, ORAI1, CRY1, TYROBP, DYM, FUT3, NT5E, NKX2-5, GLRX, RFC2, IL17A, HNRNPU, CALU, PTAFR, PGF, MLC1, HES1, LGALS3, PTN, CHDH, HS3ST1, SLC27A6,
ACP3, CNBP, SMARCA4, ITGAX, TOLLIP, PODN, TRAF4, CTSG, ARHGEF2, ADAMTS4, APOM, HSPA4, NES, WDHD1, AMH, VEGFD, CHI3L1, DOCK4, SCD, TMEM98, BSG, PPP2R2A, CD180, IL25, CD5L,
SIGIRR, RIPK2, IRF5, MYLK, LPAR4, SLC3A2, GCLM, KLF14, MAP3K10, STAB1, ACCS, FTH1, IFI27, FGF21, TIMP3, KISS1, NLRP3, ADIPOR1, SCN7A, PLIN5, PANX1, CAP1, SRY, FCGR3A, PAQR7,
ANGPTL3, TNFRSF4, TMEM18, NR4A2, TESC, SELENOS, FGF1, TGFBI, ANGPT2, IL27RA, IRF8, BRINP3, VAV1, KNG1, ITPR1, MMP11, TM6SF2, MMP10, IGF2, GDF11, CNR1, GHRHR, FGF2, GPR39, EPAS1,
CXCL2, LOX, COL18A1, CRP, ITGAV, HSPA1B, PLAG1, SAA1, SP6, NOX1, SNAI1, SAMD1, HSPA14, IDO1, BMP7, SERPING1, HTATIP2, TFAM, LANCL1, NGB, GCK, IL9, COX8A, MMP14, KLRC4-KLRK1,
HCAR2, HBP1, INSR, ABCA4, PTPN22, CISD1, CX3CL1, SH2B3, ST3GAL4, ADIPOR2, PRL, IL4, CD28, FAP, HSF1, PLA2G1B, NRG1, CH25H, DCN, MTHFD2, CYP2C19, MNDA, ACOT7, FGFR1, IL2,
DENR, CCL5, WWTR1, ATP6AP2, NR0B1, CCAR2, CSF1R, IRS2, CRMP1, ITGAD, GLO1, PPP1R1A, SP1, GOLGA6A, CMA1, STRIP2, VAMP8, F2, VLDLR, NNT, ADM2, SETD2, PIK3CD, CYGB, ABCC6,
HDAC5, NPPB, ADAM10, HSPA1A, LGMN, MMRN1, ELMO1, HNF4A, PDK4, ADAMTS13, SMS, SIRT3, ACP5, FUT7, HDC, ECE1, TWIST1, TERT, FCGR3B, FOXO1, ECE2, SGSM3, CCL11, ABCG1, CHMP2B,
PTGS1, RXRA, UBE2Z, LRP2, CYP1A2, B2M, ROBO3, H4C1, KLF4, EPO, CDK2, SEMA6A, MT2A, P2RY6, POLDIP2, EHMT1, ORMDL3, PSRC1, CPT2, CDKN1C, CDC42, CACNA2D4, BAMBI, HSPB2, HPX,
APEX1, VIP, SKP2, BECN1, INPP5D, SIGLEC9, MICU1, IL6, IRS1, PON1, BANF1, ITGA2, CCL8, CFDP1, TNFRSF9, DEFB4B, TNFRSF6B, H4C11, CAVIN1, THBD, ANKS1B, ZMPSTE24, SLC39A1, ACTRT1, STS,
MTHFR, SOS1, NOTCH1, MSRA, SIRPA, CSF2RB, OLR1, CST3, TLR3, PROS1, PNP, PTGS2, ENHO, INPP5K, VTN, LIF, NOP2, IDH2, LRP5, LOC102724197, PCOLCE2, IL15, RCN2, NR1D1, ATM,
INS, DAPK2, SLC11A2, IRF6, ARR3, TDRD9, IL6R, AQP1, DMD, GJA1, IL38, PIP, NISCH, UMOD, SCP2, CD34, IL22, BMP4, ILK, P2RX3, AGPAT2, ATP6V0A2, PTH, CD80, MAGI1,
MCAM, CSF1, MT-CO2, RELN, NFKBIA, IVD, FOXO3, TLR8, CYP2C9, SLC22A1, SNX19, HAVCR1, WRN, SHH, STAB2, HMBOX1, NR2F2, ABCC11, MOCOS, SPINT1, KLF2, PIK3R3, TRIM14, HSP90B1, RABEPK,
C1QTNF1, VKORC1, PPARGC1A, PTPN6, PTGES, SLC40A1, CXCL12, BCL3, GOLGB1, CHST3, CDH13, PPBP, SSTR4, CCHCR1, HSP90AA1, NR1H4, EGFR, GJA5, H4C2, JAG1, RETNLB, CLOCK, PROCR, PRMT3, MFAP1,
NOTCH3, OSBPL1A, ANXA5, PDIK1L, TGFBR3, NBL1, LAD1, KCNJ11, PLA2G2A, CDKN2A, CXCR6, CXCL1, ANGPTL2, BDKRB2, LPA, PLA2G2D, CD68, AKT3, C1QTNF6, CD59, STUB1, RAC2, FBLN2, MAGEC3, LYZ,
TNFRSF11B, CX3CR1, FFAR4, PCDH8, TLR1, HSPG2, TUFM, IL37, SLC25A20, CASP1, GABPA, NGFR, IGF1, LPCAT3, STK25, GHSR, NAXE, F2R, KLRG1, BRS3, H4C12, CD69, NF1, CD46, GFER,
AKAP12, CCR5, NCEH1, FADS1, AS3MT, TMSB10, SMCP, SOX6, C3, LIPC, F13A1, TRPV4, PTBP1, CBS, ASS1, RARA, AGRP, ERG, CYBA, NRIP1, CYP2C8, NINJ2, SMPD2, CRISP2, PDCD6IP,
LIPE, MAK16, REN, TES, MMP9, CNP, DNMT1, TCP1, TNFSF11, FADS2, CP, MFGE8, ATF4, AGTR1, COLEC12, LDLR, FCGR2B, PLAT, SHBG, EBI3, BRD8, SLC26A4, HGD, NANOS3, PNPLA3,
ADAMTS18, NR4A1, CTBS, IL2RA, CMKLR1, HDAC9, CTNNB1, CCDC8, PALLD, SNTB2, BEST1, RORA, LPAR2, LCOR, IL1B, S100A7, CCL19, SRSF2, VPS51, GSTK1, SLC27A1, CAPG, SRI, SUCLA2, SPG7,
AKT2, NR0B2, NDUFAB1, ZFP36, SCARB1, ACP1, PHF14, ITGA5, NAT2, DLEC1, HP, TNNT2, CXCR4, FGFR4, SUMO1, IL17F, ACKR3, SLC2A4RG, SFTPA1, LDHA, TLR2, SESN2, EGFL7, MYH9, HDAC6,
DKK1, IRAK1, CNN2, TRPV1, TNFAIP6, EGLN3, CDK9, RBP4, NFAT5, GCG, CNTN3, TXNRD2, FOLR2, SPHK1, SSRP1, PNKD, GPER1, TRPV5, GREM1, IRF2, PPP1R3B, ITPR3, ABCB1, KDM5D, GSK3B,
GTF3A, ENPP7, NCOR1, RASA1, LAIR1, TMED7, GAST, CRYGD, MAPK7, IL18, VWF, UTS2, TRAF6, ACKR1, SMPD3, ANXA1, ARSB, CDKN1A, VCAN, LPAR1, DDIT3, POT1, ZBTB46, TREML4, ESR1,
PAK1, ID3, OGN, TIPE1, CCR6, GPR55, ATG5, CLIC1, RGCC, SLC2A6, CCL18, ATIC, IGFBP5, GH1, MUC1, PLA2G12A, CLDN1, TXN, NFKB2, PREP, PYCARD, SULT2A1, GIP, INTU, CSGALNACT2,
P2RY1, ADIPOQ, GDNF, SSBP1, CARD9, DEFB103B, CYP2B6, COPB2, FRS2, MARK4, ATF6, PSMB8, ITGAM, PRKCA, PDGFA, OGG1, HPSE, CLEC4E, ATG7, CARHSP1, PDE9A, APLNR, AOC3, RETN, PLA2G7,
MGLL, NFE2L2, BACE1, IL21, KMT2D, RNASE1, MFRP, F11R, LRP6, PPM1D, MPO, VDR, TPO, KPNA4, ATF2, FCGR2A, KDM6B, COL15A1, NOX4, IGFBP1, PPARA, GSTT1, GATD3, CASP9, RPS6KA1,
C1QTNF9, NECTIN2, SREBF2, HDAC3, LSAMP, APLN, EBNA1BP2, MCL1, WNT3A, RCBTB1, SLC35A1, TNFSF13B, PMPCA, MAP3K5, PLA2G6, EDA, RGS5, OSGIN1, ITGB5, NEXN, CXCR3, USP20, ADD1, ENTPD1, DBN1,
ABR, PITX2, ACE2, OR10A4, C1D, FURIN, AOC2, XDH, PLA2G15, HACD4, RUNX2, NTN1, RLN2, NPY, PCSK6, RASGRF1, PTOV1, PLIN2, TAGLN, HLA-B, ITGB3, EREG, SPRY1, MLKL, CYP2J2,
BLM, TRPC3, IKBKB, FGF23, P2RX2, CD27, SMPD1, OSCAR, KCTD15, CAMKK2, MAP4K4, C1QBP, ACACA, RHBDF2, PTPA, ACER2, PRKAA2, IL6ST, PDGFRB, GC, ARNT, APP, F5, ACSS2, PLAU,
CDKN1B, APCS, TET3, PRSS55, JAK2, NRP1, CCL4L2, KISS1R, UNC5B, CEL, HDAC1, KCNMB1, CD36, XIAP, CPB2, PRDX1, SENP2, IL7, MTOR, CYBB, MYH15, PLIN1, FABP3, MAPK14, FOXA3,
STAR, FAS, ISG20, ELOVL6, CXCL8, CXADR, CCR9, PLTP, TGFB2, ATN1, PDLIM5, EID1, ROCK1, AKR1B10, BMP2, IRF1, WDR1, SCO2, CTF1, RAG1, EDNRA, GPX1, NNMT, PRDM1, GATA4,
MPEG1, GPR42, SGCB, EDNRB, JUNB, TRPM6, MT1F, PROC, TRPA1, TGFBR1, MMP7, MAS1, NANS, ANXA2, JUN, SEMA3E, CD274, NCF2, ADCY10, TRPC5, THBS1, SGPL1, ITGA2B, IL11, CYP27A1,
SIGLEC1, HILPDA, NOD1, PSMD7, GPX4, H4C4, BMAL1, TP63, FBRS, FGG, XPR1, ADM, TRIB3, PC, HPGDS, MICA, COX5A, AGXT, OSBP, AKR1B1, TLR7, SGMS1, STC2, GCKR, RHOA,
ATP7A, MC4R, DECR1, ABCG8, CARD8, LTA4H, CLEC5A, KMT2E, CSF2, ADAMTS5, PDK1, TNFSF9, IRF3, PCSK1, KERA, ADAMTS7, NEU1, PRKN, HMGA2, PSMD9, IRF2BP2, MARK2, MYD88, DNASE1, MC1R,
TNNI3, PATZ1, APOL1, ALDH2, WNT5A, ABCD1, MT-CYB, GSTM1, CHGA, NOD2, ETS1, BAX, FOSB, TLR5, NPHS2, NAGLU, NCF1, MSTN, H4C5, ROS1, TGFB1I1, MYH11, PTPRF, MARCHF10, FMC1,
H4C13, PPARD, CDKAL1, CCL4L1, ZNF202, VCAM1, FGF13, FGB, INSIG2, YBX1, CASP3, NR3C1, HSPB3, PRKAB1, APC, OCLN, RFC1, PEMT, ITPR2, GOT2, NR3C2, CCND1, HNF1A, OSMR, CD40,
S100A9, GJA4, GLP1R, MSR1, CCL4, PRNP, FMOD, SORBS3, ST6GAL1, LMOD1, H4C15, MCM3, TRAT1, HSPB1, IRAK4, VCL, ABCB6, CANX, GPR119, LYPLA1, SASH1, ID1, PLA2G3, MAZ, SAMD9,
CCL21, MECP2, KLF15, NR4A3, NOS1, SIRT6, KIF6, F7, NQO1, AHRR, CEACAM1, MAP3K7, POTEF, CAV1, HCAR3, PRKCB, LRP8, SERPIND1, ALCAM, GCGR, CAPN10, IFNA13, FMO3, BTLA, APOH,
LMNA, IL23A, FBXO8, GPR162, LTB4R, AMOT, HSPD1, PTGER4, VAV3, HSH2D, CSF3, SPX, DKK3, OSCP1, NFIA, ANGPTL6, ST14, OSM, MEFV, AGER, NR5A2, MAPK8, SNAI2, ADRB3, UCP1,
TLR9, KRT20, ADAMTS1, CCL20, IL33R, RFX5, TIMELESS, ANPEP, PAEP, ARHGEF5, ARID5B, LRRC32, NUP62, SSTR2, KLK1, CTH, CD47, MALT1, NAA25, EDN3, TRAF2, GP6, ARHGEF1, CELA2A, RENBP,
FBN2, OGA, LDB2, PDGFB, SAMD4A, LILRB1, CCR8, TNFRSF1B, MVP, SPHK2, SDC1, HSPB8, HAS3, LTA, APOA1, SOST, SLC67A1, LTB, TNFSF10, GADD45A, PDE4D, TNFSF15, DNM1L, ESR2, BGN,
SLC52A1, SUCNR1, TGFBR2, SMAD1, LGALS14, DEFB4A, SEMA7A, TNFRSF14, ADRB2, CIT, HMGA1, TFPI2, P2RX1, JUND, TRAF3IP2, ZHX2, TAFAZZIN, ITIH4, CD70, ICAM1, LECT2, MUC16, ADAM15, TBXA2R, IL27,
RELA, UCP2, EPHA1, ZGLP1, ALPL, APOL6, PTX3, AR, DAG1, LRP2BP, ATG13, SERPINA1, CTSL, TEK, SLC6A8, DSC1, ZEB1, CYP19A1, CCN3, TPH1, NR1I2, PTHLH, HMGB1, CES3, MAFB,
TNFSF12-TNFSF13, A2M, RARB, ABCC8, RARRES2, STEAP4, PON2, TLR6, CD14, SNF8, CYP26A1, GZMB, TSC1, SFTPA2, S100B, STAT6, CXCL10, EVPL, IL19, GORASP1, ATP13A2, ADAM9, PPIA, PLPP3, IL17C,
HRH2, IL17B, TNFSF14, GYPC, SRSF1, KDR, KMT2B, CLU, CCR3, SIRT7, APOA2, ADCY9, HAT1, PCNA, GCA, MIF, CISH, TBX18, TNFRSF25, TP73, HABP2, ROR2, DHX40, RGS7, CREB3L3,
P2RY12, IL17D, BRAP, FAM20C, OPRK1, NBN, HSPA5, PACS2, SERPINA12, SELL, TSPO, TNFSF13, KRIT1, SOD3, TRAF1, CES1, ABCA1, MMP17, CYP1A1, FDPS, ELANE, F2RL1, STAT1, GNB3, DHCR24,
KMT2A, POMC, P2RY2, TM7SF2, ADAM8, SERPINE1, DLC1, CCL22, PGC, ESM1, EPRS1, GSTO1, POU2F1, ELAVL1, TADA1, PTPN11, SELPLG, SERPINF2, TPM2, TPI1, HSD11B1, DSPP, CCL3, JCAD, HHIPL1,
SPZ1, FAT1, GSTM2, PCLAF, C1QTNF12, S1PR1, SLC5A2, MAOA, TMED7-TICAM2, CLEC9A, H4C3, RMC1, BRINP1, CCL1, AHSA1, NR1I3, TNC, HLA-A, NAAA, FGF19, GGCX, APOB, DNMT3B, CLCF1, FA2H,
EMP1, CTSD, LEP, PHACTR1, PTPN2, NOS2, PDZK1, CLEC6A, PRKAR1A, COL4A1, P4HB, KIT, PRRX1, DUSP5, KHDRBS1, HAVCR2, CAST, FLT1, ARSL, ARSI, NFE2, CR1, EPHB2, TNFRSF11A, GDF2,
S100A7A, POSTN, ADCYAP1, HOXA1, CEBPB, DYNLL1, PIN1, SPON2, CDKN2B, RNF213, BRD7, MYDGF, CD93, RAG2, ADCY8, F3, PKM, ADK, CXCL14, LYST, APOC1, CYP2D6, HGS, SLC5A10, MBL2,
GPI, IRGM, STAT4, NFKB1, IL18BP, ADA, H4C14, PDGFC, FSTL3, FOXO4, AGT, SAT1, NPC1L1, THY1, ADH5, PHOX2B, FOXM1, PDIA2, ESAM, ACTA2, PLAUR, DCTN4, GAS6, IFNA1, MAPK3,
KCNH4, PGGT1B, PPIG, TGM2, DBP, DNER, VIM, ADRA1A, HBEGF, CYP27B1, RGS3, S100A1, MYOCD, LCN2, LIPG, ADAM12, SERPINA3, TNFRSF12A, TTPA, MLXIPL, RCE1, SERPINB9, ANP32B, LDLRAP1, IGFBP7,
TSPAN31, IGSF1, DGAT1, KCNH8, NPPA, FST, MTSS1, MAGI2, NR1H3, KAT5, USF1, MDM2, NOTCH2, MOK, CETP, CXCL16, SQSTM1, CD81, GDF15, ADRA2B, PECAM1, COL1A2, ENG, ADAM17, SLC9A1,
RPS19, P2RX4, LPL, MMP8, PNPLA2, RPSA, HAMP, IGF1R, SELE, PSMA6, ICOS, EARS2, AZGP1, MGP, EGF, TNF, CAMP, ALMS1, AKT1S1, VEGFA, CTSC, MEF2C, LBR, AP2A1, ALOX5,
ANGPT1, CXCR2, PLA2G4C, SLC17A5, TPT1, CCL25, FFAR1, FOXP3, TBXAS1, ITGAL, MS4A1, REG1A, ACTB, IL32, PADI4, GP1BA, LUM, RSAD2, FPR2, DIO2, PAPPA, NOXA1, PEBP1, ZC4H2, SOD1,
CYP3A4, TOR2A, TBPL2, TP53, PITX3, HDLBP, PSTPIP2, SIRT1, FABP2, CD19, FUT8, MST1, RIPK3, ZNF318, CTPS1, PRAP1, CCN5, CDH5, TNFRSF13C, BMS1, APOBR, ANGPTL4, TRAM1, KDM4A, ITGAE,
UFM1, TRPC1, MYC, LOC102724023, TCIRG1, AGXT2, BIRC3, MCF2L, NBEAL2, IL1A, MMP2, SCARA5, ITGB2, FTO, CFH, YAP1, NOS1AP, LPP, FCRL6, PDLIM7, MPZL2, COPS5, CD163, ALB, SRC,
MFN2, KL, BDNF, GPIHBP1, AIMP1, AKT1, PCP4, KALRN, AAAS, OSBPL8, SOAT1, ST8SIA1, TCF15, SELENBP1, CD1D, GPBAR1, H4C6, CLEC4D, MINDY4, PADI1, WDR20, TBX20, TFPI, PCSK9, GCH1,
SRRM2, IGFBP3, PTEN, DMRT1, AIF1, H4C8, TTR, ATG16L1, F10, SOAT2, HFE, HAL, C1QL3, TXNIP, MTAP, DCTN6, SOX2, PLEKHO1, PF4, SPI1, CYP3A5, PCYT1B, HLA-C, ELAVL2, SFTPD,
MDK, LTB4R2, SLC17A4, GTF2H1, DPP9, UTRN, MZB1, IL13, RNF19A, SFRP5, DPP8, HMGCR, TFEB, AIMP2, TUG1, SLCO6A1, APRT, GHRL, ZC3HC1, DHCR7, PCSK5, PLA2G10, AGTR2, EPHA2, P2RX5,
ALKBH1, MAPK9, TCF7L2, HSPA2, ALOX12, ANTXR1, LGALS3BP, PLB1, HAS2, SLC7A5, CXCL13, PRKAA1, CPOX, DAB2, SMAD7, PTGIS, APPL1, MMP1, PDE1A, AHCY, XBP1, CD74, GLI2, ALOX15B, TSLP,
SLC16A8, ANGPTL8, CAD, CTNND1, FNDC5, DUSP1, LBP, APOBEC1, SMUG1, ALOX15, CTCF, CD40LG, BCL2, TFAP2A, SLPI, CNR2, CASZ1, PAOX, AQP9, HMOX1, ATOX1, SFRP4, MPRIP, CAPN1, NR6A1,
DDR1, SOD2, CCL2, CLIC4, PTK2B, FHL2, BCR, SREBF1, CCR7, S100A8, KCNE2, ARTN, RGS2, F12, TFRC, MTTP, CEBPA, PDCD5, SCG2, DEFB103A, MAML1, HGF, ADAMTS3, TLR4, TGFB1,
ZNF148

Link: https://www.disgenet.org/browser/0/1/0/C0543822
